Organism: Homo sapiens
Source: miEAA, miRPathDB GO Molecular function mature

microRNAs (2):
hsa-miR-100-5p, hsa-miR-3160-5p

microRNA set: potassium-transporting ATPase activity
